# TCMDC-125298

Organism: Homo sapiens
Source: DGIdb

Targets (6):
- ATXN2 (ataxin 2): DTC
- IDH1 (isocitrate dehydrogenase (NADP(+)) 1): DTC
- GMNN (geminin DNA replication inhibitor): DTC
- EHMT2 (euchromatic histone lysine methyltransferase 2): DTC
- GLP1R (glucagon like peptide 1 receptor): DTC
- BAZ2B (bromodomain adjacent to zinc finger domain 2B): DTC
